Organism: Gallus gallus
Source: Gene Ontology annotations
Aspect: molecular function
Evidence codes: IEA electronic annotation

Genes annotated directly (1):
- KIF18A (kinesin family member 18A): enables, IEA

GO term: tubulin-dependent ATPase activity
Catalysis of the reaction: ATP + H2O = ADP + phosphate. This reaction requires the presence of a tubulin dimer to accelerate release of ADP and phosphate.
Identifier: GO:0070463
Synonyms: tubulin-activated ATPase activity
Parent terms: is a ATP-dependent activity
